Organism: Drosophila melanogaster
Source: Alliance of Genome Resources curated wild-type expression

Genes expressed here (2):
- Lkr (Leucokinin receptor): (adult stage, in situ reporter) PMID:30457986
- upd3 (unpaired 3): (adult stage, in situ reporter) PMID:19218090

Structure: adult anal pad
Sclerotized 10th tergite plate flanking the adult anus (Ferris, 1950).
Identifier: FBbt:00100325
Parent terms: is a anal pad; part of adult hindgut
